Organism: Mus musculus
Source: Enrichr library KOMP2 Mouse Phenotypes 2022
Set type: genes associated with a phenotype
Resource: https://www.mousephenotype.org/

Genes (210):
Abi2, Abo, Acvr1b, Adarb2, Adgrv1, Adipor2, Adm2, Adra2a, Ak7, Amelx, Ap4e1, Apobec1, Arfip1, Arl16, Bnc1, Atf2, Baiap2, Bambi, Baz2a, Blk, Bmpr1b, Brwd1, Btbd18, Cactin, Calb1,
Card11, Ccdc88c, Ccnd2, Cd27, Cdan1, Cdh11, Cdkn1a, Cer1, Ch25h, Chchd10, Chmp2b, Chuk, Clasp1, Clca2, Clcnkb, Cnot7, Cnpy2, Cntd1, Crx, Csf3r, Csnk2a2, Cthrc1, Cul4a, Cygb, Cyren,
Dbndd2, Disp3, Dnmt3l, Eif4enif1, Endog, Entr1, Eppin, Extl3, Fads1, Fam221a, Fbrsl1, Fgd3, Fgd5, Folr1, Foxe3, Gabra5, Gabrr2, Gal3st1, Gas2l1, Gbgt1, Gga1, Gigyf2, Gp1bb, Gpbar1, Gpld1,
Gpr160, Gpx1, Hdgfl1, Helq, Hsf2bp, Il25, Jazf1, Kansl1l, Kbtbd11, Klhl1, Kpna2, Krt2, Krt33b, Krt72, Larp1, Lbr, Lmtk2, Lrfn3, Lrrc8c, Lst1, Lypd6, Marchf6, Mark4, Mc3r, Mei4,
Meis3, Mfng, Mfsd1, Mlh1, Mogat2, Mpig6b, Mplkip, Mvk, Myo1g, Naa10, Ndrg3, Nemp1, Nhsl1, Nphp1, Npr3, Id3, P2rx2, Parp12, Pcgf2, Pcnt, Pdcd6ip, Pde11a, Pdk1, Pdp1, Pgbd1,
Phf19, Pitx2, Pla2g2f, Plat, Plekha1, Poc5, Pole2, Prdm5, Prkcq, Prss33, Prss35, Psma8, Psmb11, Ptp4a2, Ptpdc1, Pttg1, R3hdm1, Rabgap1, Rac1, Ranbp2, Rapgef5, Rassf8, Rbm22, Rhag, Rnf4,
Rpap3, Rpe, Rspo1, Rtn4rl2, Rxfp2, S100a1, Sack1h, Sacm1l, Sbf1, Sbspon, Scel, Scml2, Setd3, Setx, Sgpl1, Sinhcaf, Slc25a3, Slitrk1, Spata22, Spata31f3, Srr, Stag3, Sun1, Syce2, Sycp2,
Tacstd2, Tcf25, Tent4a, Tle3, Tmed10, Tmem119, Tmem184b, Tmem237, Tmem240, Tmem278, Tmem45a, Tmem97, Trappc1, Trappc2l, Tspan32, Tst, Twist2, Txlna, Txndc5, Tyro3, Ube2f, Ube2j2, Ubqln4, Ubtf, Ulk3,
Unc13b, Upf3a, Wdr62, Wnt11, Zbtb16, Zbtb46, Zc2hc1c, Zcwpw1, Zdhhc14, Zfand6

Set: Small Testis (MP:0001147)
